Disease: retinitis pigmentosa 11
Species: Xenopus laevis
Database: Alliance of Genome Resources disease annotations
Description: A retinitis pigmentosa that has material basis in mutation in the PRPF31 gene on chromosome 19q13.
Identifier: DOID:0110408
Synonyms: PRPF31-related condition; PRPF31-RELATED DISORDERS; RP11
Parent terms: is a autosomal dominant disease; is a retinitis pigmentosa
Evidence codes: IEA electronic annotation

Associated genes (2):
- prpf31.L (pre-mRNA processing factor 31 L homeolog): implicated via orthology, IEA based on PRPF31 (Hsa)
- prpf31.S (pre-mRNA processing factor 31 S homeolog): implicated via orthology, IEA based on PRPF31 (Hsa)
